Organism: Homo sapiens
Source: Rat Genome Database Pathway Ontology annotations
Evidence codes: EXP inferred from experiment

Genes annotated directly: EXP from SMPDB (20):
HSP90B1, PPIB, PDIA2, ABCC3, PTGS1, DNAJB11, HSPA5, CYP3A4, SDF2L1, PDIA6, HYOU1, PTGS2, TOP2B, MPO, ERP29, ABCB1, TOP2A, PDIA4, UGT1A1, CYP3A5

Pathway: etoposide pharmacokinetics pathway
The pathway of processing - absorption, distribution, metabolism or elimination - of etoposide. Genetic variations can result in changes in the availability of the drug.
Identifier: PW:0002345
Parent terms: is a etoposide drug pathway
